GO term: snoRNA guided rRNA 2'-O-methylation
Species: Drosophila melanogaster
Database: Gene Ontology annotations
Description: The posttranscriptional addition of methyl groups to the 2'-oxygen atom of nucleotide residues in an rRNA molecule during ribosome biogenesis using a snoRNA guide that targets the position of methylation.
Identifier: GO:0000452
Parent terms: is a rRNA 2'-O-methylation
Aspect: biological process
Evidence codes: NAS non-traceable author statement

Genes annotated directly (4):
- Fib (Fibrillarin): involved in, NAS PMID:22065625
- nop5 (nop5): involved in, NAS PMID:22065625
- Nop56 (Nop56): involved in, NAS PMID:22065625
- U3-55K (U3 small nuclear riboprotein factor 55K): involved in, NAS PMID:22065625

Complexes and other annotated entities (1):
- C/D small nucleolar ribonuclear protein complex: involved in, NAS PMID:22065625
